microRNA set: Copg1
Species: Mus musculus
Database: miEAA, NPInter precursor

microRNAs (2):
mmu-mir-27a, mmu-mir-27b
